# ZBTB41 (zinc finger and BTB domain containing 41)

Organism: Homo sapiens
Source: ChEA3 tissue library, heart
Content: genes co-expressed with the factor in samples of this tissue

Co-expressed genes (300):
ZNF654 STAG1 SNX13 SWT1 TASOR ATP11B KLF12 CRYBG3 PTAR1 EEIG2 UBR1 IKZF2 PIK3CA FOXN2 TBL1XR1 SMAD5 MLH3 TBC1D12 ARHGAP5 FPGT HCFC2 SEPSECS MAP3K2 EFCAB7 MANEA
PSD3 CEP192 FNIP1 NLGN1 PDIK1L NBAS ZNF12 ZBTB6 OSBPL8 TMEM106B SETX ATF2 IFT88 CMTR2 ARHGAP12 ZNF644 ZNF518B ZNF501 KIAA1586 TBC1D19 SLC35F5 NR3C1 LNPK FEM1B STAM2
VCPIP1 OXR1 SAMTOR GPSM2 ELMOD2 MKLN1 APC CCDC7 PANK3 LIN7A RLF LTN1 MINDY3 BARD1 ZNF572 ZFYVE16 KIAA0825 ZNF772 BBS10 SP4 ATM MAN1A2 CSRNP3 LNX2 VPS54
PIBF1 BTBD8 ARL6 ZMYM1 SYCP2 ZNF510 ZC3H12C NBN TRPM7 SCAF11 RANBP17 PKN2 VPS50 ZFX STYX LNPEP AL356053.1 BLTP3B AC159540.14 GPRIN3 ZDHHC17 PALS1 PIGN AASDH ZNF354C
EXOC5 ARFGEF1 TMTC3 ZBTB44 LRRC40 INPP4B FAM135A ZCCHC4 ETAA1 RAP2A TRAPPC8 IBTK HECTD1 SLC9C1 KITLG LIN7C BLTP1 CCDC50 SIKE1 ZMYM5 WDR5B PDE10A SRBD1 TOP2B FCHO2
DENND4C CAMSAP2 DENND1B CDKAL1 PDSS1P1 MIB1 APPBP2 EFCAB13 CNTLN CTNNA3 ZHX1 PYGO1 MAP4K3 MORC3 CFAP418 SLF1 NEDD1 TBC1D32 GNPDA2 CEP350 NUFIP2 ZNF615 MED23 ZNF451 HFM1
DLC1 CD109 CAPN7 CENPC ITGB8 TMEM170B CCDC126 IFIT5 MYO9A RBAK CCDC102B LMBRD2 PEX13 DPY19L1P1 NEK1 PIK3R4 SEC22A RAPGEF6 SLC30A6 TBC1D31 CLIC4 LPP SPRED1 SKIC3 WDR36
FAABTP HLTF ZNF17 HECTD2 GPD2 UBA6 BIRC6 ARL5B BDP1 ATE1 ZNF594 DESI2 ITCH DCK TAS2R50 FIGNL1 MBOAT2 COG3 ZNF367 EXOC8 CSNK1G3 LRP6 AGPS JMY FAM185BP
AKAP11 CEP70 RSBN1 CGGBP1 FSBP ERCC6L2 DOP1A TRIM23 RICTOR PDS5B GDAP2 KLHL24 DNAJC13 FANCL STK3 RP11-213G2.3 ZNF805 DDX60 NUP58 SYDE2 ZNF14 TRPC6 FOLH1 AKR1E2 ZBTB10
PJA2 SPATA7 SLK WASHC4 GUCY1A2 INTS2 YOD1 GMFB RASA2 C9orf72 ZNF823 ZNF492 CRNKL1 PLEKHF2 MICU3 CNOT6L CHD9 SETDB2 FBXL3 WDFY3 KBTBD7 PCM1 RAB33B TTC21B ZNF432
DGKH WDR35 NRK RP11-632K20.7 PGBD2 SEPTIN10 ZNF98 ZNF624 ASTE1 KATNAL1 ZNF449 GCFC2 KLHL9 RNF19A GAS2L3 ZNF559 SACS SLC8A1 ZNF180 MTMR9 MACF1 MPDZ RBMS3 ZNF780A HECW2
ARL5A STXBP3 CYP39A1 SMIM13 POLK MAPK8 MFAP3 ZNF426 RASSF8 SPAG9 RP11-22B10.3 DPY19L1 ZNF254 ARMCX5 ZNF420 VPS13C RP11-415I12.2 MSANTD4 ANKAR GPR180 LIN54 NFIB COL24A1 FGF12 ZNF132
